Organism: Homo sapiens
Source: Harmonizome dataset GeneRIF Biological Term Annotations
Set type: biological term
Association: gene-biological term associations from literature-supported statements describing functions of genes
Measurement: association by literature curation

Genes (1056):
LTF, MAD2L1, CDKN1B, TG, FLG, TNFRSF14, SLC10A4, PTK2, MCPH1, SNCA, ARHGDIB, NCCRP1, ING1, LGALS3, GRN, OMG, NCAM1, SDC1, IL13, ANGPTL2, SBDS, TBX5, HTRA1, BRCA1, FGF2,
ALPL, NR4A2, MIR107, DCD, DIO3, ACADVL, MB, H2BC10, AZGP1, ERG, IRS2, ADRA2B, IL15, LCN1, GP9, BSCL2, CTLA4, GC, AQP4, POU1F1, SAMHD1, LCAT, SETMAR, MIRLET7A1, PLCG2,
CAMP, LMNA, CDK2, NEK2, ADRB2, FOXP3, TLR2, CASP3, LEP, IL1A, NOD2, CA1, NPHS1, TNFRSF1B, SNAP25, GATA4, OXT, GRM7, KCNA3, INSR, TNNI1, LAMP2, RARRES2, HLA-A, APOC2,
IL15RA, MET, DEFB4A, INHBB, PRKCD, ERCC8, ACAN, EGFR, PDCD4, APP, MPO, ANGPT2, MCM3, GPC3, IL7R, APEX1, PTPN22, CXCR1, TNFSF11, SLIT2, G3BP1, BIRC7, TRPM7, MC1R, IL17A,
FGFR1, FCGR2A, WT1, GAL, WFS1, SERPINA1, AKT2, GIP, PIAS1, FGFR2, MTRR, KIR2DS3, LILRB1, PTTG1, CTNNB1, NLRP3, APOBEC3G, FGF21, MDM4, GJA1, CARD8, DPP4, TIMP2, PADI4, CYP2E1,
MMP1, NAT2, VAMP2, FMR1, IL1RN, TPO, HTRA2, TTR, HSPA2, VEGFC, ZEB1, DYSF, PAX8, ITGB3BP, PTP4A3, CDH1, AICDA, ABCA8, MIR146A, POLG, PTMA, HINT1, IFNL3, TNFSF10, PDPN,
COL2A1, ADIPOQ, NGF, KCNJ5, CCL5, PICALM, MECP2, LCN2, CD24, SYK, MAP3K5, TREX1, MVP, AFP, EPRS1, PTAFR, LEPQTL1, GPX1, NDE1, GDF15, ABCA2, BCL3, ADCYAP1, GALT, BPIFA1,
MIF, PLAG1, MLH1, GRP, CYP19A1, BACE1, GP6, MCM7, SERPINE1, SOS1, TNFSF13, ANG, MIR17HG, WAS, PKLR, RNASE7, AVP, HNF1A, TNFRSF11A, WDR72, TP53, CD27, ENO2, PLAT, APOD,
BUB1, NCOA4, TRBV20-1, NTSR1, SNAP29, PAX6, ATG16L1, STIM1, ADA, GSTP1, CYSLTR1, GHR, HMOX1, ALDH1B1, EDN1, FGF23, FGFR3, CD80, HNMT, A2M, EPHX2, PTGDR2, CDKN2B, RBPJ, CFHR3,
LRP6, APOB, CDKAL1, IRF1, WNK4, CXCL9, MIR10A, RASSF1, SLC6A4, NOTCH1, EWSR1, CDH5, PQBP1, CCL13, FYN, ARID1A, CNTF, TIMP3, GRHL2, ATP7B, TK1, ACE2, CYP3A4, F8, KAT6B,
MMP2, HLA-DQB1, ALB, CHEK2, COL1A1, BAX, CCND1, GLI3, BRCA2, KRT20, SNX27, SLC6A2, PNPLA3, PNPLA2, CLEC1B, NPBWR1, SOD1, CSNK2A1, CASR, ARHGEF5, CDK8, DEFB1, RTN4, FGB, IL7,
MIR126, TPH2, CAV1, CPT2, CDX4, PRF1, CSF2RA, TBX21, LTC4S, LIPC, ATP1A2, ID2, MIR222, DSP, ENTPD1, ADRB3, DAZ1, ACD, COMT, FGG, APOH, XRCC3, RAN, SLC5A5, CCR2,
XPO1, VDR, SREBF1, HIF1A, TLR9, AHSP, ATP2B4, HFE, IL17F, B9D1, MAPK1, RELA, EGF, PPARGC1A, OSCAR, PYCARD, ATP1A3, HSPD1, F2, TYMP, ALAD, ITGB2, CALR, FST, POLR2A,
TNFSF13B, BCR, TPH1, CLEC4A, SPARC, VEGFA, UBAP1, CD4, GPT, GYPA, TNF, ALPP, SNRPN, SLC19A1, KIF6, YAP1, RPS6KA6, APOBEC3F, GUCY2D, PTK6, KIR2DL5A, ICOSLG, ACSL4, ERCC1, PPARD,
USP8, PGF, CLSPN, CSH1, CFH, PALB2, B4GALNT2, ADAMTS13, SHBG, SLC2A1, MTNR1B, THBD, ERCC6, CCR7, HILPDA, STAT3, PON1, RETN, MAPK3, LIN28A, CDK6, HMGA2, DCTN1, PLD1, EGLN3,
COMP, EMP1, TLR7, FSHR, PHLDB2, RSPH1, MBD3, CALM1, PSME1, ENOX2, ITGA2B, WRAP53, IFNG, CDC45, USP18, AVPR2, SESN2, MLNR, TYR, GGT1, FLT1, OPA1, NFKB1, TNFRSF1A, GEMIN2,
HDGFL3, PLG, AGTR1, IL16, LGMN, CYP17A1, S100A12, TFPI, P2RX7, IDE, MGMT, FHIT, HSPA1B, CD44, SORL1, IGFBP3, PKM, ABCG1, ODC1, NPY, LMTK3, SFTPA1, MT-CO2, DHDDS, CCNC,
MMP12, TLR3, SAT1, MAFA, CUL3, CYP3A5, TERT, GABRA2, NTN1, MEFV, CYP2D6, PTHLH, MIR155, ICAM3, SLC2A9, MUC1, PCNA, SHOX2, NF1, HNRNPA1, XRCC6, MYOG, CYP2B6, OGG1, PCSK9,
OXTR, GDNF, MEN1, WWC1, MAPT, SGPL1, AURKA, DRD4, RAB5A, HNF1B, NR1I2, MC3R, USP22, CFLAR, EGLN1, FOXG1, PROCR, SAA1, HTR2C, MYCN, CAV3, RNASE3, LHB, CD52, FOXD3,
FRZB, WWOX, MC4R, PINK1, IFNA1, ROR2, ESRRG, SIRPA, PSME3, IL12RB1, BRMS1, ATP5F1B, ABL1, TIMP4, SORCS1, BCHE, IL6, TMCO1, L2HGDH, H3C2, SERF1A, CYP1B1, MYO1C, MAGED1, PRKCA,
PIN1, FCN1, SCD5, CLU, FAS, AS3MT, DUSP1, GHS, KRT7, PDGFB, TWIST1, CFHR1, PLA2G10, C3, BDNF, PTEN, SLC20A2, CFTR, ITGAV, MKS1, PRKN, ATP6V0A2, CCR5, MPP1, REST,
VCAM1, STAT1, S100A8, SRC, BST1, CRYAB, B2M, LGALS1, DEFA3, CBLB, GSC, PTGS1, BGLAP, IRX3, SEMA3A, F3, CDX2, ADH4, CAT, MMP3, AMH, SRSF3, EGFL7, LRP1, ELP1,
DPYD, FOXP1, ENG, ANKH, SERPINB5, CYP11B2, HBB, CYP21A2, TAC1, PROM1, ACHE, SIRT3, TYMS, ADRA2A, IL2, SFTPD, SELENOS, RUNX1, ATP7A, PCCB, PLD2, MMP9, PI4KB, CYP2A6, SMARCB1,
FGF10, GAST, COPS5, FFAR4, ITLN1, CAVIN1, PANK2, MAP1LC3A, UTP20, NPPA, CDKN1A, POLQ, MIR762, ATP2A2, HTR2A, MLXIP, AR, PTCH1, CNR1, HTT, NECTIN1, COL5A1, SMAD4, CXCL1, GALE,
EPO, BDKRB1, KLKB1, LEMD3, BCL2, NOS1, NOS3, AHSG, S100A4, MIR497, GSTM1, JTB, HLA-DRB1, LRPAP1, AKAP10, NAT1, SCARB1, HP, DEFA1, LYVE1, VIM, DICER1, CXCL12, ORM1, NOD1,
CALCR, SPP1, KCNH2, KCNQ1, SAPCD2, IL10, PLAGL1, HGF, MOB1A, NR3C1, ETV6, NME1, TACR1, RET, HDLBP, HRH1, PTH, ABCC1, GPER1, APLN, DGAT1, EZH2, PSIP1, HSPA1A, BMPR2,
DVL1P1, CCR4, ERMN, TSHR, CCL2, THPO, NDUFA13, NPPB, PRLH, MBL2, GSK3B, KCNN4, FLT4, HOXB9, CCL20, ITGB3, NAIP, CXCR3, F7, CFB, ETS1, TGFB1, MIR34A, XIAP, DSG1,
RB1, MACC1, FTH1, ANGPT1, TRIM63, ERBB2, MSX1, PRKCE, TEK, CNTN4, AKT1, POU5F1, SYT11, F5, MGAM, MAPK8, CYP1A2, RHOA, INS, TMSB4X, CHGA, CDKL5, MTHFR, RELB, PPARG,
IGF1R, GH1, IRF5, GSTT1, GHSR, NR4A1, IL18, CD36, SLC28A1, CD38, DMD, CYP2C19, TGFBI, PAPPA, DRD1, FOSL1, FANCD2, VWA1, PRODH, CYBA, ACE, HCP5, CCL3L1, OPRM1, ROCK2,
WNT1, GP1BA, MSH2, PARP1, PNCK, JAK2, PER3, SELP, EP300, IL23A, IL3, MIR221, NR3C2, NCOA3, SMN2, GJA8, BNC2, GJB2, HLA-G, TLR4, NUCLEOLIN, ARMS2, PDCD5, SULT1A2, NAMPT,
PTGES, CYP2C9, LPL, IGFBP1, HMGB1, CCNE1, ADRB1, FCHO2, RIN1, ERCC2, VWF, MDM2, CXCL11, MAP3K12, MMP26, SLC9A1, UHRF1, SIPA1, TUBG1, NEUROD1, ALDH2, ACVR2A, NDRG1, SHC1, EBP,
DNAJA1, SLC18A2, CDKN2A, BLM, DNM2, EEF1A2, PTX3, E2F1, PLAUR, TCL1A, NEFL, MKI67, PROC, GHRL, CDKN1C, PGR, SRY, GALNS, HSPA1L, GYS1, GFAP, DRD3, CDH3, MIR29A, CD81,
SELE, DDX4, ABCA1, PAWR, HRH3, ZNF385B, SULT1A1, TCF7L2, CXCL8, ZNRD2, HTR6, ZAP70, PRNP, FOXM1, HSD11B1, PDZK1, ESR2, TNNT2, HLA-B, TP63, GP1BB, NGFR, RARA, PRKDC, DRAM1,
NOX1, APOC3, LEPR, CD82, TMPRSS2, KLK3, NQO1, S100A1, LOX, IGF1, DLK1, KLRB1, HDGF, TMPRSS6, FGA, LRP5, CRP, MIR223, KDR, SIRPB2, TTN, DTNBP1, IL1B, TOR2A, PF4,
BTN2A1, C4B, PDC, XRCC1, KRAS, IRS1, KRT15, CREBBP, TMEM231, TNFRSF11B, AMBP, CSPG4, CD28, SREBF2, DAXX, IFNGR1, PIK3CA, IDH1, LDLR, TXNIP, NUP160, NOS2, IL6R, IL33R, RBMX,
TARDBP, RBP4, DNMT1, PKD1, IL23R, NLRP7, LINGO1, NPC1, REN, CHAT, ITGA2, PLAU, SLC6A3, MAPK14, CD274, H4C16, ADAR, FRA11A, MAD1L1, ASMT, PAX2, SFN, CTCF, CEBPB, PTGS2,
ALK, S100A9, RORC, CYP2C8, PKD2, ICAM1, IGF2, AURKB, APOA1, MYC, ANPEP, GNB3, TPI1, TDP1, CST3, POLH, ADH1B, ASIP, SELL, HBA1, CKM, IL4, NPM1, ALOX5, APOA5,
THBS1, ASPM, WNT5A, MAOB, ADAM10, SLC1A1, BIRC5, CD86, CTTN, SOST, MTOR, UNC93B1, SOD2, GABRG2, KRT8, G6PD, LRRK2, HAMP, SCN5A, AGT, CLOCK, AGER, CTNNBIP1, CA2, ATM,
ABCG5, CHRNA5, WRN, B9D2, FCN2, ABCA3, SRI, SIRT1, ADH7, GSN, AZF1, FADS1, UCP2, VEGFD, NFE2L2, ORAI1, FCGR3A, TNNI3, CYP1A1, SCD, S100B, HOXA10, NOTCH3, SLCO1B1, DNASE2,
ITPA, MAG, HEPACAM, CTNNA3, G6PC3, CD1D, BRAF, ALOX15B, CRHR1, NOS1AP, CD14, THRA, MIR21, IL27, EGLN2, KCNA5, BMP2, SOCS1, TNNC1, GHRH, MMP7, TSG101, LPA, STUB1, PRM1,
HRAS, ANGPTL3, POLR1H, TPMT, ISL1, VWA2, ILF3, FAAH, TIMP1, DEFB103A, PRM2, CETP, KLF4, FOXO1, PEBP1, KIT, CHRNA3, NUP107, ENPP2, MIR375, ABCB1, SOD3, ADAM33, CLIP1, PDGFRB,
DRD2, DEFB103B, TP73, FTO, UGT1A1, HTR1A, CR1, SCO1, HLA-DQA1, FUT6, PDX1, MAOA, USF1, APOE, IQGAP1, GCH1, RYR1, ABCG2, PLA2G7, AQP8, SDC4, NR0B1, E2F4, HLA-C, NEWENTRY,
GCG, ESR1, CXCR4, IL2RA, KL, DAPK1

Gene list: relationship
